Organism: Homo sapiens
Source: Harmonizome dataset GO Biological Process Annotations 2025
Set type: biological process
Association: gene-biological process associations from curated gene annotations
Measurement: association by literature curation

Genes (74):
- YY1 (YY1 transcription factor)
- CDC25A (cell division cycle 25A)
- EGFR (epidermal growth factor receptor)
- GDF2 (growth differentiation factor 2)
- EREG (epiregulin)
- ACTR5 (actin related protein 5)
- JADE1 (jade family PHD finger 1)
- GMNN (geminin DNA replication inhibitor)
- GTPBP4 (GTP binding protein 4)
- MEAF6 (MYST/Esa1 associated factor 6)
- FAF1 (Fas associated factor 1)
- CDKN1B (cyclin dependent kinase inhibitor 1B)
- GLI2 (GLI family zinc finger 2)
- INO80C (INO80 complex subunit C)
- OBI1 (ORC ubiquitin ligase 1)
- S100A11 (S100 calcium binding protein A11)
- ESCO1 (establishment of sister chromatid cohesion N-acetyltransferase 1)
- RAD17 (RAD17 checkpoint clamp loader component)
- TFPT (TCF3 fusion partner)
- TERF1 (telomeric repeat binding factor 1)
- BAZ1A (bromodomain adjacent to zinc finger domain 1A)
- SLFN11 (schlafen family member 11)
- DSCC1 (DNA replication and sister chromatid cohesion 1)
- CDC6 (cell division cycle 6)
- UCHL5 (ubiquitin C-terminal hydrolase L5)
- ACTR8 (actin related protein 8)
- INO80 (INO80 complex ATPase subunit)
- INO80D (INO80 complex subunit D)
- TSPYL2 (TSPY like 2)
- NUCKS1 (nuclear casein kinase and cyclin dependent kinase substrate 1)
- RBBP6 (RB binding protein 6, ubiquitin ligase)
- PCNA (proliferating cell nuclear antigen)
- KAT7 (lysine acetyltransferase 7)
- INO80E (INO80 complex subunit E)
- STN1 (STN1 subunit of CST complex)
- NPM2 (nucleophosmin/nucleoplasmin 2)
- WEE1 (WEE1 G2 checkpoint kinase)
- GLI1 (GLI family zinc finger 1)
- CCNA2 (cyclin A2)
- DHX9 (DExH-box helicase 9)
- ORC3 (origin recognition complex subunit 3)
- PTK6 (protein tyrosine kinase 6)
- PDS5A (PDS5 cohesin associated factor A)
- JADE2 (jade family PHD finger 2)
- EHMT2 (euchromatic histone lysine methyltransferase 2)
- DNA2 (DNA replication helicase/nuclease 2)
- SMC3 (structural maintenance of chromosomes 3)
- SMARCA5 (SNF2 related chromatin remodeling ATPase 5)
- ACTL6A (actin like 6A)
- MCRS1 (microspherule protein 1)
- INO80B (INO80 complex subunit B)
- ZBTB38 (zinc finger and BTB domain containing 38)
- WAPL (WAPL cohesin release factor)
- USP37 (ubiquitin specific peptidase 37)
- SERPINA2 (serpin family A member 2 (gene/pseudogene))
- CTC1 (CST telomere replication complex component 1)
- POLE3 (DNA polymerase epsilon 3, accessory subunit)
- FBXO5 (F-box protein 5)
- ESCO2 (establishment of sister chromatid cohesion N-acetyltransferase 2)
- ANKRD17 (ankyrin repeat domain 17)
- CHRAC1 (chromatin accessibility complex subunit 1)
- ING5 (inhibitor of growth family member 5)
- BRPF3 (bromodomain and PHD finger containing 3)
- CDK2 (cyclin dependent kinase 2)
- CDT1 (chromatin licensing and DNA replication factor 1)
- CDPF1 (cysteine rich DPF motif domain containing 1)
- ORC5 (origin recognition complex subunit 5)
- RUVBL1 (RuvB like AAA ATPase 1)
- ACVRL1 (activin A receptor like type 1)
- JADE3 (jade family PHD finger 3)
- ENPP7 (ectonucleotide pyrophosphatase/phosphodiesterase 7)
- NFRKB (nuclear factor related to kappaB binding protein)
- RUVBL2 (RuvB like AAA ATPase 2)
- ATAD5 (ATPase family AAA domain containing 5)

Gene list: regulation of DNA replication
Any process that modulates the frequency, rate or extent of DNA replication. (Gene Ontology, GO_0006275)
Link: http://amigo.geneontology.org/amigo/term/GO:0006275
